Disease: polycystic kidney disease 5
Species: Drosophila melanogaster
Database: Alliance of Genome Resources disease annotations
Description: A autosomal recessive polycystic kidney disease that has material basis in autosomal dominant inheritance of homozygous mutation in the DZIP1L gene on chromosome 3q22.
Identifier: DOID:0080273
Synonyms: DZIP1L-RELATED CONDITION; PKD5
Parent terms: is a autosomal recessive polycystic kidney disease
Evidence codes: IEA electronic annotation

Associated genes (1):
- DZIP1 (DZIP1): implicated via orthology, IEA based on DZIP1L (Hsa)
